Organism: Homo sapiens
Source: Harmonizome dataset NURSA Protein Complexes
Set type: protein complex
Association: protein-protein complex associations by identification of protein in complex recovered using IP-MS
Measurement: protein complex by immuno-precipitation followed by mass spectrometry

Genes (37):
- ACTG1 (actin gamma 1)
- ACTL6A (actin like 6A)
- DCD (dermcidin)
- DDX21 (DExD-box helicase 21)
- EEF1A2 (eukaryotic translation elongation factor 1 alpha 2)
- EEF1G (eukaryotic translation elongation factor 1 gamma)
- EIF4A2 (eukaryotic translation initiation factor 4A2)
- FADD (Fas associated via death domain)
- HNRNPR (heterogeneous nuclear ribonucleoprotein R)
- HSP90AA1 (heat shock protein 90 alpha family class A member 1)
- HSPA1B (heat shock protein family A (Hsp70) member 1B)
- HSPA2 (heat shock protein family A (Hsp70) member 2)
- HSPA5 (heat shock protein family A (Hsp70) member 5)
- HSPA6 (heat shock protein family A (Hsp70) member 6)
- HSPA8 (heat shock protein family A (Hsp70) member 8)
- LMNA (lamin A/C)
- LOC100130283 (uncharacterized LOC100130283)
- MKI67 (marker of proliferation Ki-67)
- MYH9 (myosin heavy chain 9)
- NAT10 (N-acetyltransferase 10)
- NUCLEOLIN (nucleolin multifunctional protein)
- NUMA1 (nuclear mitotic apparatus protein 1)
- PBRM1 (polybromo 1)
- POLDIP3 (DNA polymerase delta interacting protein 3)
- PTBP1 (polypyrimidine tract binding protein 1)
- PTBP2 (polypyrimidine tract binding protein 2)
- RUVBL1 (RuvB like AAA ATPase 1)
- RUVBL2 (RuvB like AAA ATPase 2)
- SLC2A4RG (SLC2A4 regulator)
- TARDBP (TAR DNA binding protein)
- TOP2A (DNA topoisomerase II alpha)
- TOP2B (DNA topoisomerase II beta)
- TUBA3E (tubulin alpha 3e)
- TUBB (tubulin beta class I)
- TUBB2A (tubulin beta 2A class IIa)
- TUBB4B (tubulin beta 4B class IVb)
- TUBB6 (tubulin beta 6 class V)

Gene list: SC-9966 (MCM7)
